Phenotype: tectal neuropile
Species: Danio rerio
Database: ZFIN single-gene phenotypes, by affected structure or process
Description: Neuronal tissue that is the arborization field for the majority of the ganglion cell axons,  it also holds other incoming axons, for example, from the pretectum and the contralateral tectum, as well as the dendrites and axons of tectal interneurons and projection neurons.
Identifier: ZFA:0005907
Parent terms: is a anatomical entity; is a multi-tissue structure; part of optic tectum
Child terms with annotated genes: stratum fibrosum et griseum superficiale (2); stratum marginale (1); stratum opticum (1)
Aspect: zebrafish anatomy

Genes whose perturbation gives this phenotype (5):
- dscaml1 (DS cell adhesion molecule like 1): (increased size) dscaml1<vt1/vt1> (AB/TL) ZDB-PUB-191108-5
- elf3 (E74 like ETS transcription factor 3): (axon decreased distribution) AB + MO1-elf3 ZDB-PUB-221118-3; (axon decreased distribution) AB + MO2-elf3 ZDB-PUB-221118-3
- ext2 (exostosin glycosyltransferase 2): (decreased amount) ext2<to273b/to273b> ZDB-PUB-180214-4
- reln (reelin): (decreased amount) reln<ic3032/ic3032> ZDB-PUB-180214-4
- slbp (stem-loop histone mRNA binding protein): (decreased size) slbp<ty77e/ty77e> ZDB-PUB-190130-16

Further genes annotated to more specific terms (2):
- atoh7 (atonal bHLH transcription factor 7)
- top2b (DNA topoisomerase II beta)
